Transcription factor: SNAI1 (snail family transcriptional repressor 1)
Species: Homo sapiens
Database: ChEA3 tissue library, innate immunity
Content: genes co-expressed with the factor in samples of this tissue

Co-expressed genes (300):
CSRNP1, FOSL2, SMAD7, ZFP36, GADD45B, JUNB, MAP3K8, HES1, IL10, ITPKC, TIPARP, ARL5B, TNFSF9, DUSP2, GPR132, RND1, IL27, TNFAIP3, KLF9, OSR2, CEBPD, PTX3, BCL3, MEFV, NR4A2,
TAMALIN, OXTR, IL7, ARID5A, CLCF1, TRAF3IP2, IL1RN, RNF19B, NOCT, N4BP2L1, WNT1, MAMLD1, SSTR2, NRARP, SLC25A28, NKX3-1, RHCG, TP53INP2, C11orf96, DYRK3, SOCS3, ZBTB43, NOD1, THAP2, ZC3H12A,
GTPBP1, RASSF5, ELK1, CYP7B1, SOCS1, JOSD1, NDEL1, TNIP3, PANX1, REC8, IL15RA, RUNX3, STAT4, PPP1R15B, PRDM8, FOSB, PDE4B, FFAR3, RBM7, PGM5, RELA, ERFE, PRPF3, PHF11, BHLHE40,
TRIP10, ATP10A, ACOD1, IL15, STX11, TICAM1, SHFL, KISS1R, MIDN, SPSB1, SLAMF1, ACOX3, HAS1, FEM1C, PML, CCL4L2, LRRC32, NFKBIA, RP11-726G1.1, ELL, CCL4, NECTIN2, NR4A1, CFHR3, SLAMF7,
CHMP1B, FOXF1, GTF2B, GPR183, SLCO3A1, CYRIA, PTGS2, DNAAF1, DNAJB6, DCP1A, PTGES3P1, RGS1, ADA, PFKFB3, ABTB2, TRAF1, NIPAL4, TNFAIP8, MGAM, ICAM1, RIPK1, CMAHP, RNF122, SAXO1, PTPN1,
TMEM217, RP11-274B21.3, CDK16, ZC3HAV1, ANGPTL4, WBP4, AREG, ADRB2, SMIM3, SSUH2, KLF4, G0S2, EHD1, GFPT2, PTGIR, APOL2, DHX58, ZNF277, RBBP8, BCL2A1, CCNJ, TSLP, PIM3, IFI44, BATF2,
GPRC5A, TMEM63B, RBM22, CD40, BLACE, LCP2, CFAP99, HDX, STX5, CDCA4, MASTL, ANKLE2, GMEB2, HERC6, CGAS, CCDC9, DNAJB9, POLR1F, HELZ2, NFKB2, NAMPT, CA13, ATF7IP2, PNRC1, CTNNBL1,
STARD5, CR1L, OASL, PER1, GNRH2, SOD2, ELOVL7, HIVEP2, LHX2, CDC42EP2, SP140L, FSD1L, NR4A3, CYLD, ZAN, OSER1, KRT8P42, FAM186B, TJP2, ZNRF2, RIPOR3, TNIP1, AC009950.1, NCOA7, RTP4,
RP11-234B24.6, USP42, TNFAIP2, PDGFRL, STRIP2, SPATA31E1, TDRD7, BLZF1, HES4, PRXL2C, PIGA, ATXN7L1, RASD2, RP11-12A2.1, MRPS24, ERO1B, GCH1, HCG4P11, HIGD2B, ISG20, EZH2, RIGI, SBNO2, CCNL1, BMP6,
TRIM25, TRIM26, RNF149, PELI1, HCAR2, DLL4, SLC7A5, EFNA1, ZBTB42, RP11-210H10__A.1, CDC42EP4, XBP1, IER5, RP5-966M1.6, SPATA2, PXT1, SLC41A2, CCL5, ETV7, HOXD11, C1orf21, RP11-465B22.3, GBP2, GCNT4, TENT2,
ZHX2, ELF4, RBM17, SMURF1, STIMATE-MUSTN1, APOL1, STAT5A, C2orf76, GGN, ARFGAP3, KCNA3, CDKN2B, PIM1, HS3ST3B1, OXCT2P1, SPATA13, CASP5, DUSP1, NDST2, KRT8P31, DIRC3, LITAF, DCUN1D3, CWC25, SELENOK,
PNPT1, PLAGL1, MICALL1, B4GALT5, CD274, VPS9D1, PTPN2, LCN6, DUSP10, IL1R1, NEURL3, RAPGEF2, PLAUR, TEC, RP11-274B21.12, NLRP3, RABGEF1, ACVR1B, TMEM185B, LACTB, OGFR, NOD2, YBX3, MX2, KRT17
